Transcription factor: ZKSCAN2 (zinc finger with KRAB and SCAN domains 2)
Species: Homo sapiens
Database: ChEA3 tissue library, breast
Content: genes co-expressed with the factor in samples of this tissue

Co-expressed genes (300):
KLHL11 RBM12 MSH3 PALB2 IDE MIS12 RFC5 GSK3B DDX20 ZBTB6 SCAF8 XPO4 POLR3B RANBP2 GTF3C4 CPSF3 TOPBP1 NCBP1 PARG RBM27 SELENOI INTS2 KAT14 PMS2 CCNT1
NIF3L1 AREL1 STARD7 CBLL1 RFWD3 RNGTT ATP11C NUP205 DHX9 ZNF398 UBR3 ASB7 MSH6 TRIM33 FBXW11 EIF2S1 LRPPRC FAF2 DDI2 CDC23 UBFD1 SENP1 OSBPL11 SOCS4 HECTD1
THUMPD3 CAND1 LARP4 CKAP5 DCTN5 UBQLN1 MFAP3 PIK3R4 GEMIN5 WDCP AP1G1 NUP153 ZNF280C PPAT FANCM XRCC5 ERCC6L2 ANKRD18EP RPE RRN3 USP38 RINT1 TRUB1 TICRR AQR
GZF1 HAPSTR1 ANAPC1 MIER3 NUP160 ZBTB39 CRNKL1 PUS7 MRPL19 ICE1 TRIP12 STAG1 CAMSAP1 CHUK RP11-27I1.4 FANCI TADA1 UBE4A ZFP1 PTBP3 APC RSL1D1 KPNA4 ASXL2 DNA2
ZSCAN32 CCDC121 LMBR1 TRIM32 ZNF174 TRMT5 GTF2A1 CPNE3 KDM3B XRN2 ORC5 SF3B3 EAF1 TMEM185B ZNF507 XPO5 LMTK2 RP11-598P20.3 WAPL SCRN1 GFM2 ETF1 SUPT16H RC3H2 FAM91A1
LATS1 ZNF17 AKAP11 LNX2 KANSL2 SLC39A9 G3BP1 CNOT1 RP11-717K11.2 USP7 CCDC138 CANX OTUD6B RPRD1A ZNF510 PIP5K1A ZBED8 CBX5 PPP4R3A NDUFS1 URB2 HELZ DNAJC13 MTX3 RACGAP1
SPCS3 SIN3A UTP15 PARS2 SMG8 PANK3 ZNF322 CLOCK POLR1B BCLAF1 DDX6 VCPIP1 MBLAC2 PRC1 RP11-382D8.3 ALG10 DHX8 CNOT11 NOL11 PRKCI ZNF654 FAM117B PRIM2 WDHD1 RAD54B
BLM GDI2 TMEM184C ZNF35 ERI2 MIB1 EIF5 KIF23 EFL1 FASTKD2 WDR20 NFATC3 GSPT1 SLC25A13 USP9X SMARCA5 NSF NFXL1 AP4E1 PTPN11 CKAP2 CENPO SBNO1 FIGNL1 USP37
POLA1 MED13 BLTP3B ZBED6 INTS14 DARS2 IFT70B FKTN NSD1 LSM12P1 RBAK KIF11 ZDHHC20 PCDHA13 CHD8 IREB2 ALMS1 TOMM70 TXNRD3 XPO1 RNF34 ACBD5 BRCA2 IARS1 MSH2
COPB2 RBM12B CSE1L GRPEL2 JMY RP11-318K12.1 GTF3C3 MTNAP1 CUL3 RHNO1 GAS2L3 BAG5 PPP4R2 C3orf38 DDX18 MASTL RLIM YTHDF3 MATR3 CUL2 NBN TMX1 PPP6R3 AGGF1 RNF169
CENPN ARPP19 BLOC1S5-TXNDC5 SLC30A6 GRSF1 PSMD11 PRKDC NOL10 RFC3 CCDC87 PDIK1L CDK8 HSPA9 STYX C18ORF21 HASPIN ZBTB33 FRYL RFX7 KIFBP LNPK SP3 SPRTN GPR75 CCNJ
RGS9BP UHMK1 DTL PI4K2B DIP2B ATR SLF2 GAPVD1 ZBTB21 RALGAPA1 MRPL30 RBM48 HOMER1 ARCN1 PSMD12 NANP MAP4K3 ALKBH1 SGPL1 WDR43 NXT1 FBXO21 SLC38A1 HEATR1 SPAST
